Disease: De Hauwere syndrome
Species: Homo sapiens
Database: Rat Genome Database disease ontology annotations
Identifier: DOID:9000045
Synonyms: Axenfeld-Rieger Anomaly with Partially Absent Eye Muscles, Distinctive Face, Hydrocephaly, and Skeletal Abnormalities; Iris Dysplasia with Ocular Hypertelorism, Psychomotor Retardation, and Sensorineural Deafness
Parent terms: is a sensorineural hearing loss; is a hydrocephalus; is a syndrome; is a Facies; is a Hypertelorism; is a Joint Instability; is a Muscle Hypotonia; is a Eye Abnormalities
Evidence codes: IAGP association of genotype and phenotype

Genes annotated directly (2):
- FOXC1 (forkhead box C1): IAGP from ClinVar PMID:25741868
- PITX2 (paired like homeodomain 2): IAGP from ClinVar PMID:25741868
